TG(22:1(13Z)/22:4(7Z,10Z,13Z,16Z)/20:4(8Z,11Z,14Z,17Z))
Homo sapiens, Harmonizome dataset HMDB Metabolites of Enzymes

Link: http://www.hmdb.ca/metabolites/HMDB51777
Set type: metabolite
Association: protein-metabolite associations by manual literature curation
Measurement: association by literature curation

Genes (34):
- APOA1 (apolipoprotein A1)
- APOA4 (apolipoprotein A4)
- APOA5 (apolipoprotein A5)
- APOB (apolipoprotein B)
- APOC3 (apolipoprotein C3)
- APOE (apolipoprotein E)
- CD36 (CD36 molecule (CD36 blood group))
- CEL (carboxyl ester lipase)
- CES1 (carboxylesterase 1)
- CETP (cholesteryl ester transfer protein)
- CPT1A (carnitine palmitoyltransferase 1A)
- CPT1B (carnitine palmitoyltransferase 1B)
- CPT2 (carnitine palmitoyltransferase 2)
- DGAT1 (diacylglycerol O-acyltransferase 1)
- DGAT2 (diacylglycerol O-acyltransferase 2)
- LIPA (lipase A, lysosomal acid type)
- LIPC (lipase C, hepatic type)
- LIPE (lipase E, hormone sensitive type)
- LIPF (lipase F, gastric type)
- LIPG (lipase G, endothelial type)
- LPL (lipoprotein lipase)
- MGLL (monoglyceride lipase)
- MOGAT1 (monoacylglycerol O-acyltransferase 1)
- MOGAT2 (monoacylglycerol O-acyltransferase 2)
- MOGAT3 (monoacylglycerol O-acyltransferase 3)
- MTTP (microsomal triglyceride transfer protein)
- P4HB (prolyl 4-hydroxylase subunit beta)
- PLB1 (phospholipase B1)
- PNLIP (pancreatic lipase)
- PNLIPRP1 (pancreatic lipase related protein 1)
- PNLIPRP2 (pancreatic lipase related protein 2 (gene/pseudogene))
- PNPLA3 (patatin like domain 3, 1-acylglycerol-3-phosphate O-acyltransferase)
- PNPLA4 (patatin like domain 4, phospholipase and triacylglycerol lipase)
- SLC27A1 (solute carrier family 27 member 1)
